Slc1a4
Mus musculus, miEAA, miRTarBase mature

microRNAs (4):
mmu-miR-136-5p, mmu-miR-15a-5p, mmu-miR-297a-5p, mmu-miR-17-5p
